Organism: Xenopus laevis
Source: Alliance of Genome Resources disease annotations
Evidence codes: IEA electronic annotation

Associated genes (6):
- fas.S (Fas cell surface death receptor S homeolog): implicated via orthology, IEA based on FAS (Hsa)
- gpx3.L (glutathione peroxidase 3 L homeolog): marker via orthology, IEA based on GPX3 (Hsa)
- gpx3.S (glutathione peroxidase 3 S homeolog): marker via orthology, IEA based on GPX3 (Hsa)
- prdm1.L (PR domain 1 L homeolog): marker via orthology, IEA based on PRDM1 (Hsa)
- prdm1.S (PR domain 1 S homeolog): marker via orthology, IEA based on PRDM1 (Hsa)
- stat3.L (signal transducer and activator of transcription 3 gene 1 L homeolog): marker via orthology, IEA based on STAT3 (Hsa)

Disease: nasal type extranodal NK/T-cell lymphoma
A mature T-cell and NK-cell lymphoma that is characterized by an often angiocentric and angiodestructive cellular infiltrate composed of EBV positive NK/T cells.
Identifier: DOID:0080797
Synonyms: extranodal NK-T-cell lymphoma; Extranodal NK T Cell Lymphoma, Nasal; Extranodal NK T Cell Lymphoma, Nasal and Nasal Type; Extranodal NK-T-Cell Lymphomas
Parent terms: is a mature T-cell and NK-cell lymphoma; is a T-cell non-Hodgkin lymphoma; is a nasal cavity cancer
